Set: response to salt stress (GO:0009651)
Species: Drosophila melanogaster
Database: FlyEnrichr library GO Biological Process GeneRIF Predicted zscore
Set type: genes predicted for the term from their co-expression with genes already linked to it

Genes (98):
- stac (staccato)
- CG6178 (uncharacterized protein)
- Best1 (Bestrophin 1)
- cbt (cabut)
- CG42637 (uncharacterized protein)
- RtGEF (Rho-type guanine nucleotide exchange factor)
- Socs36E (Suppressor of cytokine signaling at 36E)
- subdued (subdued)
- RhoGEF2 (Rho guanine nucleotide exchange factor 2)
- Trpml (Transient receptor potential cation channel, mucolipin)
- Mdr50 (Multi drug resistance 50)
- PGRP-LC (Peptidoglycan recognition protein LC)
- kst (karst)
- Dys (Dystrophin)
- Pkg21D (Protein kinase, cGMP-dependent at 21D)
- Ire1 (Inositol-requiring enzyme-1)
- Su(dx) (Suppressor of deltex)
- Mondo (mondo)
- Sap-r (Saposin-related)
- Rel (Relish)
- Sec16 (Secretory 16)
- GlcT (Glucosylceramide synthase)
- mthl10 (methuselah-like 10)
- Hr96 (Hormone receptor-like in 96)
- dia (diaphanous)
- mop (myopic)
- Myo31DF (Myosin 31DF)
- Myo61F (Myosin 61F)
- wdp (windpipe)
- Ide (Insulin degrading metalloproteinase)
- poe (purity of essence)
- Pld (Phospholipase D)
- shn (schnurri)
- fwd (four wheel drive)
- Sply (Sphingosine-1-phosphate lyase)
- Lapsyn (Leucine-rich repeat activity-regulated protein at synapses)
- Mbs (Myosin binding subunit)
- cher (cheerio)
- sktl (skittles)
- p130CAS (p130CAS)
- Klp98A (Kinesin-like protein at 98A)
- MTF-1 (Metal response element-binding Transcription Factor-1)
- CG3632 (uncharacterized protein)
- Gclc (Glutamate-cysteine ligase catalytic subunit)
- dl (dorsal)
- Fmo-2 (Flavin-containing monooxygenase 2)
- Gyc76C (Guanylyl cyclase at 76C)
- scrib (scribble)
- scb (scab)
- wts (warts)
- chico (chico)
- Lpin (Lipin)
- gig (gigas)
- Slik (Sterile20-like kinase)
- Als2 (Amyotrophic lateral sclerosis 2)
- Bruce (BIR repeat containing ubiquitin-conjugating enzyme)
- drpr (draper)
- Pak3 (Pak3)
- Galphaf (G protein alpha subunit f)
- mesh (mesh)
- Pkn (Protein kinase N)
- mbc (myoblast city)
- WASp (WASp)
- Irk1 (Inwardly rectifying potassium channel 1)
- Spn42Da (Serpin 42Da)
- Hph (HIF prolyl hydroxylase)
- pes (peste)
- exex (extra-extra)
- PGRP-LF (Peptidoglycan recognition protein LF)
- Hnf4 (Hepatocyte nuclear factor 4)
- Prestin (prestin)
- KCNQ (KCNQ potassium channel)
- par-1 (par-1)
- pHCl-2 (pH-sensitive chloride channel 2)
- Graf (GTPase regulator associated with FAK)
- Vha55 (Vacuolar H[+]-ATPase 55kD subunit)
- Xrp1 (Xrp1)
- Rbcn-3A (Rabconnectin-3A)
- Dif (Dorsal-related immunity factor)
- rhea (rhea)
- IP3K2 (Inositol 1,4,5-triphosphate kinase 2)
- SecCl (Secretory chloride channel)
- GATAe (GATAe)
- sima (similar)
- Tango1 (Transport and Golgi organization 1)
- Mical (Molecule interacting with CasL)
- cnc (cap-n-collar)
- Tep4 (Thioester-containing protein 4)
- Mfe2 (peroxisomal Multifunctional enzyme type 2)
- PAPLA1 (Phosphatidic Acid Phospholipase A1)
- l(2)gd1 (lethal (2) giant discs 1)
- puc (puckered)
- whd (withered)
- Pcf11 (Pcf11 cleavage and polyadenylation factor subunit)
- Atg2 (Autophagy-related 2)
- Itpr (Inositol 1,4,5,-trisphosphate receptor)
- Sara (Smad anchor for receptor activation)
- Myd88 (Myd88)
